GO term: microtubule binding
Species: Gallus gallus
Database: Gene Ontology annotations
Description: Binding to a microtubule, a filament composed of tubulin monomers.
Identifier: GO:0008017
Parent terms: is a tubulin binding
Child terms with annotated genes: microtubule plus-end binding (10); microtubule minus-end binding (8)
Aspect: molecular function
Evidence codes: IBA biological aspect of ancestor; IEA electronic annotation; ISS sequence or structural similarity

Genes annotated directly (5):
- NUF2 (NUF2, NDC80 kinetochore complex component): enables, IEA; ISS
- SPAST (spastin): enables, ISS; IEA
- NDE1 (nudE neurodevelopment protein 1): enables, IEA; ISS; IBA
- NDC80 (NDC80, kinetochore complex component): enables, ISS; IEA
- SAXO6 (stabilizer of axonemal microtubules 6): enables, IEA; IBA; ISS

Genes annotated directly: enables, IEA; IBA (47):
A0A8V0YN14, APC, APC2, CENPE, CEP57, DST, FMN1, HOOK1, HOOK3, KIF13A, KIF13B, KIF14, KIF15, KIF16B, KIF18A, KIF18B, KIF1A, KIF1B, KIF20AL, KIF21A, KIF21B, KIF23, KIF25, KIF26B, KIF27,
KIF28P, KIF2A, KIF3C, KIF5B, KIF6, KIF7, KIF9, KIFC2, LOC121108481, MAP10, MAP1A, MAP1B, MAP1S, MAP2, MAP4, MAP6, MAPT, NDEL1, PRC1, SAXO2, SKA1, SKA2P1

Genes annotated directly: enables, IBA (36):
- A0A8V0XZW9
- A0A8V1AH12
- ABRAXAS1 (abraxas 1, BRCA1 A complex subunit)
- CCDC69 (coiled-coil domain containing 69)
- CGN (cingulin)
- CLASP2 (cytoplasmic linker associated protein 2)
- CRIPT (CXXC repeat containing interactor of PDZ3 domain)
- DLGAP5 (DLG associated protein)
- DNAI7 (dynein axonemal intermediate chain 7)
- DNM1 (dynamin 1)
- DNM1L (dynamin 1 like)
- DNM3 (dynamin 3)
- EML3 (EMAP like 3)
- EML5 (EMAP like 5)
- EML6 (EMAP like 6)
- FAM179B (family with sequence similarity 179 member B)
- FMN2 (formin 2)
- GTSE1 (G2 and S-phase expressed 1)
- HAUS6 (HAUS augmin like complex subunit 6)
- HAUS8 (HAUS augmin like complex subunit 8)
- MACO1 (macoilin 1)
- MAP1LC3B (microtubule associated protein 1 light chain 3 beta)
- MAST2 (microtubule associated serine/threonine kinase 2)
- MTCL1 (microtubule crosslinking factor 1)
- MTUS1 (microtubule associated tumor suppressor 1)
- MX1 (MX dynamin like GTPase 1)
- OPA1 (OPA1, mitochondrial dynamin like GTPase)
- REEP2 (receptor accessory protein 2)
- SOGA1 (suppressor of glucose, autophagy associated 1)
- SOGA3 (SOGA family member 3)
- SPATA4 (spermatogenesis associated 4)
- SPIRE1 (spire type actin nucleation factor 1)
- SPIRE1L (spire-type actin nucleation factor 1-like)
- SPIRE2 (spire-type actin nucleation factor 2)
- TOGARAM2 (TOG array regulator of axonemal microtubules 2)
- TPGS1 (tubulin polyglutamylase complex subunit 1)

Genes annotated directly: enables, IEA (94):
- CFAP100 (cilia and flagella associated protein 100)
- NDRG1 (N-myc downstream regulated 1)
- KIF19 (kinesin family member 19)
- POLB (DNA polymerase beta)
- GAS2L2 (growth arrest specific 2 like 2)
- CEP44 (centrosomal protein 44)
- KIF5C (kinesin family member 5C)
- PLK1 (polo like kinase 1)
- STARD9 (StAR related lipid transfer domain containing 9)
- OGG1 (8-oxoguanine DNA glycosylase)
- CCP110 (centriolar coiled-coil protein 110)
- RAB11A (RAB11A, member RAS oncogene family)
- KATNB1 (katanin regulatory subunit B1)
- CEP350 (centrosomal protein 350)
- FHDC1 (FH2 domain containing 1)
- ARHGEF2 (Rho/Rac guanine nucleotide exchange factor 2)
- NAV3 (neuron navigator 3)
- DIAPH3 (diaphanous related formin 3)
- KIF26A (kinesin family member 26A)
- CAMSAP2 (calmodulin regulated spectrin associated protein family member 2)
- CCDC181 (coiled-coil domain containing 181)
- VAPB (VAMP associated protein B and C)
- GAS2L3 (growth arrest specific 2 like 3)
- TRAF3IP1 (ubiquitin specific peptidase 40)
- A0A8V1A189
- GAS8 (growth arrest specific 8)
- MAP7D2 (MAP7 domain containing 2)
- KIF3B (kinesin family member 3B)
- KATNA1 (katanin catalytic subunit A1)
- WHAMM (WAS protein homolog associated with actin, golgi membranes and microtubules)
- CEP135 (centrosomal protein 135)
- KATNBL1 (katanin regulatory subunit B1 like 1)
- MAPRE1 (microtubule associated protein RP/EB family member 1)
- PEX14 (peroxisomal biogenesis factor 14)
- KATNAL2 (katanin catalytic subunit A1 like 2)
- A0A8V0Z166
- FGF13 (fibroblast growth factor 13)
- CAMSAP1 (calmodulin regulated spectrin associated protein 1)
- VASH2 (vasohibin 2)
- NME8 (NME/NM23 family member 8)
- KIF20A (kinesin family member 20A)
- SPAG8 (sperm associated antigen 8)
- FNTA (farnesyltransferase, CAAX box, alpha)
- A0A8V1A093
- MAPRE3 (microtubule associated protein RP/EB family member 3)
- JMY (junction mediating and regulatory protein, p53 cofactor)
- STRBP (spermatid perinuclear RNA binding protein)
- KIF2B (kinesin family member 2B)
- CENPV (centromere protein V)
- JAKMIP3 (Janus kinase and microtubule interacting protein 3)
- KIF20B (kinesin family member 20B)
- MACF1 (microtubule-actin crosslinking factor 1)
- VPS41 (VPS41 subunit of HOPS complex)
- HDGFRP3 (hepatoma-derived growth factor, related protein 3)
- SKA3 (spindle and kinetochore associated complex subunit 3)
- KIF12 (kinesin family member 12)
- LOC417131 (centrosome-associated protein 350-like)
- TRIM54 (tripartite motif containing 54)
- GLI1 (GLI family zinc finger 1)
- LUZP1 (leucine zipper protein 1)
- DRG1 (developmentally regulated GTP binding protein 1)
- DCX (doublecortin)
- TUBGCP5 (tubulin gamma complex associated protein 5)
- RACGAP1 (Rac GTPase activating protein 1)
- LOC107050879 (kinesin heavy chain)
- KIFC1 (kinesin family member C1)
- MID1 (midline 1)
- KIF3A (kinesin family member 3A)
- CAPN6 (calpain 6)
- TUBGCP6 (tubulin gamma complex associated protein 6)
- KIF24 (kinesin family member 24)
- RGS14 (regulator of G-protein signaling 14)
- KATNIP (katanin interacting protein)
- RCC2 (regulator of chromosome condensation 2)
- NEIL2 (nei like DNA glycosylase 2)
- MAPRE2 (microtubule associated protein RP/EB family member 2)
- KIF4B (kinesin family member 4B)
- A0A8V0ZE00
- KATNAL1 (katanin catalytic subunit A1 like 1)
- NUMA1 (nuclear mitotic apparatus protein 1)
- WDR90 (WD repeat domain 90)
- CENPF (centromere protein F)
- EZR (ezrin)
- SPACA9 (sperm acrosome associated 9)
- KIF11 (kinesin family member 11)
- FAM161A (family with sequence similarity 161 member A)
- JAKMIP1 (janus kinase and microtubule interacting protein 1)
- CLIP2 (CAP-GLY domain containing linker protein 2)
- ENKD1 (enkurin domain containing 1)
- FES (FES proto-oncogene, tyrosine kinase)
- KIF2C (kinesin family member 2C)
- FTCD (formimidoyltransferase cyclodeaminase)
- JAKMIP2 (janus kinase and microtubule interacting protein 2)
- SBDS (SBDS ribosome maturation factor)

Genes annotated directly: enables, IBA; IEA (14):
CCDC66 CCSER2 RMDN3 CCDC88A RMDN1 ABRAXAS2 NUSAP1 ZNF207 MID2 KRIT1 CCSAP LOC107051263 CDK5RAP2 PAFAH1B1

Genes annotated directly: enables, ISS (5):
CFAP144, CHP1, CLIP1, DCTN1, GAPDH

Further genes annotated to more specific terms (5):
CKAP5 CLIP4 TUBGCP2 TUBGCP3 TUBGCP4
